FEM1A
Homo sapiens, miEAA, miRTarBase mature

microRNAs (225):
hsa-miR-3151-5p, hsa-miR-6769a-5p, hsa-miR-346, hsa-miR-4740-3p, hsa-miR-581, hsa-miR-6796-5p, hsa-miR-5708, hsa-miR-3136-5p, hsa-miR-6779-5p, hsa-miR-650, hsa-miR-1205, hsa-miR-4451, hsa-miR-4288, hsa-miR-455-3p, hsa-miR-5190, hsa-miR-3196, hsa-miR-4638-5p, hsa-miR-423-3p, hsa-miR-4722-3p, hsa-miR-6769b-5p, hsa-miR-3160-3p, hsa-miR-6730-3p, hsa-miR-4447, hsa-miR-4732-5p, hsa-miR-219a-2-3p,
hsa-miR-654-5p, hsa-miR-4439, hsa-miR-6791-3p, hsa-miR-1292-3p, hsa-miR-4456, hsa-miR-5196-5p, hsa-miR-8072, hsa-miR-4722-5p, hsa-miR-4519, hsa-miR-6883-5p, hsa-miR-6780a-5p, hsa-miR-6831-5p, hsa-miR-6747-3p, hsa-miR-520d-3p, hsa-miR-6512-3p, hsa-miR-149-3p, hsa-miR-1827, hsa-miR-4728-5p, hsa-miR-558, hsa-miR-548aa, hsa-miR-3927-3p, hsa-miR-384, hsa-miR-484, hsa-miR-6742-5p, hsa-miR-3665,
hsa-miR-3166, hsa-miR-372-3p, hsa-miR-6873-5p, hsa-miR-365a-5p, hsa-miR-4271, hsa-miR-6780b-5p, hsa-miR-6791-5p, hsa-miR-20a-5p, hsa-miR-4514, hsa-miR-1976, hsa-miR-6816-5p, hsa-miR-4308, hsa-miR-3960, hsa-miR-30b-3p, hsa-miR-544b, hsa-miR-4293, hsa-miR-3689c, hsa-miR-6778-3p, hsa-miR-93-5p, hsa-miR-3973, hsa-miR-4768-3p, hsa-miR-6799-5p, hsa-miR-4668-5p, hsa-miR-493-3p, hsa-miR-6787-3p,
hsa-miR-760, hsa-miR-657, hsa-miR-3120-5p, hsa-miR-106a-5p, hsa-miR-4292, hsa-miR-649, hsa-miR-302b-3p, hsa-miR-548ap-3p, hsa-miR-6857-3p, hsa-miR-10b-5p, hsa-miR-3613-3p, hsa-miR-134-5p, hsa-miR-431-5p, hsa-miR-3922-3p, hsa-miR-4495, hsa-miR-4725-3p, hsa-miR-302e, hsa-miR-3178, hsa-miR-4424, hsa-miR-452-3p, hsa-miR-20b-5p, hsa-miR-548as-3p, hsa-miR-4488, hsa-miR-1910-3p, hsa-miR-6132,
hsa-miR-4324, hsa-miR-3126-3p, hsa-miR-6081, hsa-miR-3689b-3p, hsa-miR-373-3p, hsa-miR-5088-3p, hsa-miR-504-5p, hsa-miR-6846-5p, hsa-miR-3714, hsa-miR-6829-3p, hsa-miR-3180, hsa-miR-526b-3p, hsa-miR-92a-2-5p, hsa-miR-520c-3p, hsa-miR-520b-3p, hsa-miR-4725-5p, hsa-miR-520a-3p, hsa-miR-377-5p, hsa-miR-4747-5p, hsa-miR-6727-3p, hsa-miR-4291, hsa-miR-6832-5p, hsa-miR-3175, hsa-miR-7854-3p, hsa-miR-299-3p,
hsa-miR-2276-3p, hsa-miR-922, hsa-miR-4764-5p, hsa-miR-1237-5p, hsa-miR-6731-5p, hsa-miR-106b-5p, hsa-miR-3176, hsa-miR-520g-3p, hsa-miR-6165, hsa-miR-1184, hsa-miR-2110, hsa-miR-4645-5p, hsa-miR-509-3p, hsa-miR-4487, hsa-miR-5699-3p, hsa-miR-2467-3p, hsa-miR-3612, hsa-miR-8085, hsa-miR-3135b, hsa-miR-1200, hsa-miR-3158-5p, hsa-miR-3685, hsa-miR-548at-3p, hsa-miR-7106-5p, hsa-miR-9500,
hsa-miR-3118, hsa-miR-888-3p, hsa-miR-4513, hsa-miR-605-3p, hsa-miR-4673, hsa-miR-4692, hsa-miR-4323, hsa-miR-4435, hsa-miR-1285-5p, hsa-miR-3180-3p, hsa-miR-660-3p, hsa-miR-6757-5p, hsa-miR-520h, hsa-miR-17-3p, hsa-miR-643, hsa-miR-3689a-3p, hsa-miR-6086, hsa-miR-6871-5p, hsa-miR-6804-5p, hsa-miR-6848-5p, hsa-miR-4524a-3p, hsa-miR-4475, hsa-miR-411-3p, hsa-miR-6510-5p, hsa-miR-1324,
hsa-miR-4633-3p, hsa-miR-6849-3p, hsa-miR-4682, hsa-miR-302a-3p, hsa-miR-379-3p, hsa-miR-3190-5p, hsa-miR-5692a, hsa-miR-632, hsa-miR-665, hsa-miR-365b-5p, hsa-miR-491-5p, hsa-miR-6855-3p, hsa-miR-6500-5p, hsa-miR-548ay-3p, hsa-miR-651-5p, hsa-miR-1287-5p, hsa-miR-3199, hsa-miR-302c-3p, hsa-miR-194-5p, hsa-miR-4421, hsa-miR-380-3p, hsa-miR-1265, hsa-miR-4697-5p, hsa-miR-17-5p, hsa-miR-6720-5p,
hsa-miR-1273h-5p, hsa-miR-8077, hsa-miR-4695-3p, hsa-miR-10a-5p, hsa-miR-4279, hsa-miR-8052, hsa-miR-519d-3p, hsa-miR-4472, hsa-miR-541-3p, hsa-miR-6511a-5p, hsa-miR-302d-3p, hsa-miR-548t-3p, hsa-miR-129-5p, hsa-miR-3674, hsa-miR-4634, hsa-miR-5581-3p, hsa-miR-4710, hsa-miR-6516-5p, hsa-miR-6785-5p, hsa-miR-339-5p, hsa-miR-4524b-3p, hsa-miR-6836-5p, hsa-miR-520e-3p, hsa-miR-6865-3p, hsa-miR-4467
